Compounds and their targets, DrugCentral
Organism: Thalassiosira weissflogii

acetazolamide: Delta carbonic anhydrase (ca1; pKi 7.08; unclassified)
brinzolamide: Delta carbonic anhydrase (ca1; pKi 6.93; unclassified)
celecoxib: Delta carbonic anhydrase (ca1; pKi 6.58; unclassified)
dichlorphenamide: Delta carbonic anhydrase (ca1; pKi 6.34; unclassified)
dorzolamide: Delta carbonic anhydrase (ca1; pKi 7.3; unclassified)
ethoxzolamide: Delta carbonic anhydrase (ca1; pKi 7.07; unclassified)
hydrochlorothiazide: Delta carbonic anhydrase (ca1; pKi 5.37; unclassified)
mafenide: Delta carbonic anhydrase (ca1; pKi 6.37; unclassified)
methazolamide: Delta carbonic anhydrase (ca1; pKi 6.77; unclassified)
sulfanilamide: Delta carbonic anhydrase (ca1; pKi 6.74; unclassified)
sulpiride: Delta carbonic anhydrase (ca1; pKi 6.59; unclassified)
sultiame: Delta carbonic anhydrase (ca1; pKi 6.77; unclassified)
topiramate: Delta carbonic anhydrase (ca1; pKi 6.41; unclassified)
valdecoxib: Delta carbonic anhydrase (ca1; pKi 6.42; unclassified)
zonisamide: Delta carbonic anhydrase (ca1; pKi 6.39; unclassified)
